CXXC4 (CXXC finger protein 4)
Homo sapiens, ChEA3 tissue library, liver

Content: genes co-expressed with the factor in samples of this tissue

Co-expressed genes (300):
SP8, CPEB2, NOVA2, FOXB2, SKOR2, POU3F2, ZFHX3, STUM, POU3F3, ZIC5, FEZF2, ANOS1, LRIG2, HMGB3, CASQ2, UGT2A2, PKD2L2, RPL23AP50, TAS2R41, RP11-25L5.2, AC073052.1, RP3-511B24.5, NDUFB4P9, RP11-478C6.5, RP11-395L14.17,
TSPAN7, DNM1P38, GYG1P2, XXBAC-BPGBPG34I8.2, UCMA, RP11-424I3.1, DADB-127H9.10, MTND3P1, RRN3P3, HS3ST4, GTF2IP12, RNFT1P2, RPL18AP14, EXOC7P1, RP11-478H16.1, DET1, AC002519.6, NPIPB8, GOLGA6L17P, RP11-694I15.7, DAZ1, RPL7AP60, HELT, RP11-534I8.1, ZNF675,
TMEM95, PIWIL2, MROH8, CAMK2D, LRRC37BP1, RP1-200G19.1, ZNF322, CUBN, ANKRD6, AC105052.1, ANKRD30BL, RP11-295D4.7, GCNT1P1, RP11-2H8.3, USP6, RP11-1280N14.3, RP11-703P11.1, KRT19P4, RP11-1023L17.1, ZNF826P, MYO9A, TLN2, DAMA-236L13.20, EIF2AK3, B4GALT6,
TAS2R14, THAP9, DAB1, CR848007.5, SEPTIN14P19, N4BP2, NPAS3, SMIM10L2A, RP13-13A3.1, RP11-134E15.1, CDH2, ADCY10P1, WWC2, ZNF813, AGAP5, RCAN3, AADACL4, FABP7, CR848007.2, C1GALT1P2, VCAN, POM121B, CEP63, MIER3, TMEM229A,
SPTLC3, ARHGAP42, SERBP1P6, GUCY2C, FSD1L, PRAC1, INPP5F, ZNF550, SPDYE8, ASRGL1, DPPA3, SYTL5, OR11M1P, RP11-419C5.2, ANKRD20A2P, PDPK1, PDE6C, ANKRD20A7P, PHF24, CFAP141, HAUS1P1, KHDRBS2, ZNF670-ZNF695, ZNF254, PITX2,
CH17-472G23.4, DMD, FOXP2, CACHD1, RP11-490D19.8, ZYG11A, IGSF5, NLRP7, ANKRD18CP, ST6GAL2, IHH, SLC2A3, IGSF1, TMC3, ZNF674, ZNF614, ZNF154, EFCAB3, ZNF415, TUBBP10, SRSF9P1, LAMA1, XKR7, OR13C4, FAM149B1,
LLNLR-285B5.1, SKP2, CYP4F25P, CTSV, NPM1P2, MLEC, ZNF844, SCOCP1, FMO1, GVINP2, NPHP3-ACAD11, OR4E1, ZNF177, ZNF287, RP11-316J7.4, ZNF747, TAFA4, EPB41L5, LGR4, GSG1L, B4GALT4, RP1-20N2.7, OPN1MW2, SPDYE15, CDKL5,
ZNF571, UNC13C, UGT3A2, AMOT, SCB-64M4.1, COL19A1, TESK2, TRAV41, RAB11FIP2, ZNF518A, ATXN7L3B, CTD-2265D6.2, DEPTOR, OR2A5, PABPC4L, KBTBD11, FZD4, AF196972.3, FMO2, CNTN4, CTXN3, RP1-102E24.6, RNF103, BANP, THSD7A,
RP11-255H23.2, CLDN19, ACKR5, AC078899.3, IL36G, RP11-366M4.14, AKAP17BP, RP4-808O4.2, FKBP4P1, LRP2, RP3-377O6.2, LRRC37A11P, ITLN2, SLC16A10, ZNF525, ZNF761, STPG2, SMIM10L2B, GAPDHP45, PDXDC1, ZKSCAN2, HIGD1AP6, OR7E12P, ZNF615, ZNF260,
TMEM260, FHIP1A, PLEKHM3, CRISPLD1, KRAS, PLCZ1, GXYLT1, SFT2D3, THRB, DENND2C, BMS1P2, LGSN, TMEM200C, RP11-554D14.4, ZRANB1, DISP2, MAGI1, RP11-727F15.14, RAB3D, KCNT2, CDC50CP, OPCML, OR13C1P, DPP4, TMEM167A,
ARMH4, PDC, NPM1P11, PWWP3B, SEC22B, ASCL4, TBC1D26, RP11-316K19.3, PDP2, FAR2P2, ERVW-1, ETV7, APELA, PTCHD3P2, CERS6, HTR1E, KLHL13, SLC5A3, ANKRD20A3P, ANKRD18EP, GRIP2, AF165138.7, RP11-15H20.8, HNRNPA1P2, KLHL8,
ZNF124, SMG1P6, CCDC150P1, RP11-1305N21.3, CFAP91, AK4, PDXDC2P, EGFLAM, TDP2, RBISP1, SCN7A, ZNF649, C10orf71, RP11-848G14.2, PTPN13, OTX2, SPDYE9, SMG1P7, AKR1C8, ADAMTS19, TDH, ZC3H12B, GNRH2, FER1L5, NR6A1
